hsa-miR-885-3p
Homo sapiens, Harmonizome dataset TargetScan Predicted Conserved microRNA Targets

Link: http://www.targetscan.org/cgi-bin/targetscan/vert_70/targetscan.cgi?mirg=hsa-miR-885-3p
Set type: microRNA
Association: target gene-microRNA associations predicted using conserved miRNA seed sequences
Measurement: association by computational motif search

Genes (204):
CARM1, NKX2-3, SPATS2L, KCNAB2, SCMH1, MGST2, OTUD5, PDPK1, MYO10, RAVER2, SNX1, CD79A, RAB35, UBE2Q1, SCML4, CPEB2, GABRB1, CELF3, SOCS6, PPP1R14B, NEK4, CITED2, SAFB, PGRMC2, EIF2S2,
RHBDF1, SBDS, GGCX, TTBK2, RARG, PEG10, GDPD5, MARCHF3, RPS6KA3, SGCD, CYBB, SLC39A1, SEMA5A, ARID4A, FOXJ3, CTDSPL, GSC, ARPC5, CELF1, SNX6, IP6K1, PFN1, RIOK3, PALM2AKAP2, GABPA,
ATG2B, KYAT3, KIAA0825, USP50, RNMT, ERC1, ZYX, DGKA, NKTR, PIP5K1A, CDK6, PHLPP1, ESR1, TIA1, EP300, LGR4, KCNH1, SOS1, LOXL3, APOBEC2, PRKG1, CCNT2, PATL1, SNX30, CTDSP1,
RNF24, CABLES2, BDKRB2, NPTN, CACNB2, RIMS4, PACS2, DCUN1D5, SHISA5, USP54, DNM1L, C11orf58, PHF5A, FRMD4A, ASTN1, YPEL4, TRPC5, AFAP1, CFL1, SLC12A5, STAC2, TMEM192, DTX1, PCBP2, ZNF292,
FAM53C, RABGAP1, S1PR2, PPP1R16B, FGF9, SMPD3, NRIP3, SCAMP1, SCN1B, ST6GAL1, LOC100506422, RAPGEF2, WNT4, RNF8, PPM1H, KCNK3, ARHGAP35, AEBP2, CHD7, ATG9A, GIPC1, BCL11A, BMPR1A, CGGBP1, CD164L2,
GPCPD1, TSHZ2, KIAA0930, NEFL, SLC45A3, PSMF1, SLC1A4, SLC26A9, SYDE1, HMGB3, GNAI2, SLC17A5, TMEM260, C17orf100, SMG6, HECTD3, ZCCHC17, XRN1, CSNK1D, CRELD1, GRK2, NR2C2, COG5, ANKRD52, SLC4A4,
ZNRF2, NREP, STK38, IVD, SHISA9, NAV1, DNAJB12, SENP5, RAD9A, SHB, SLC39A13, MYT1L, CHD3, CALN1, E2F4, FBXO33, BCL11B, MAP2K4, CTTNBP2NL, SETBP1, SPIN1, PHF19, SEMA4F, SMLR1, UBE2O,
IKZF4, HYCC2, KSR2, STRN, KLHL18, PGAP1, ANKRD50, TEAD1, PTGR3, SLC8A2, ELL2, TIMP3, POM121, NT5DC3, MAPK1IP1L, UNC13A, PITPNA, POLDIP3, CNOT6L, ADGRL1, MLEC, KLHL15, SCD, ASPNAT, SMIM12,
MTHFR, GFRA1, ATG13, EIF4E3
